Organism: Homo sapiens
Source: miEAA, KEGG mature

microRNAs (1696):
hsa-let-7a-2-3p hsa-let-7a-3p hsa-let-7a-5p hsa-let-7b-3p hsa-let-7b-5p hsa-let-7c-3p hsa-let-7c-5p hsa-let-7d-5p hsa-let-7e-5p hsa-let-7f-1-3p hsa-let-7f-2-3p hsa-let-7f-5p hsa-let-7g-3p hsa-let-7g-5p hsa-let-7i-5p hsa-miR-1-3p hsa-miR-1-5p hsa-miR-100-3p hsa-miR-100-5p hsa-miR-101-3p hsa-miR-101-5p hsa-miR-103a-2-5p hsa-miR-103a-3p hsa-miR-105-5p hsa-miR-106a-3p
hsa-miR-106a-5p hsa-miR-106b-3p hsa-miR-106b-5p hsa-miR-107 hsa-miR-10a-5p hsa-miR-10b-5p hsa-miR-1178-3p hsa-miR-1178-5p hsa-miR-1180-3p hsa-miR-1185-1-3p hsa-miR-1185-2-3p hsa-miR-1185-5p hsa-miR-1193 hsa-miR-1197 hsa-miR-1200 hsa-miR-1206 hsa-miR-1207-5p hsa-miR-1208 hsa-miR-122-3p hsa-miR-122-5p hsa-miR-1224-3p hsa-miR-1224-5p hsa-miR-1225-3p hsa-miR-1225-5p hsa-miR-1226-3p
hsa-miR-1226-5p hsa-miR-1227-3p hsa-miR-1228-3p hsa-miR-122b-3p hsa-miR-1231 hsa-miR-1233-3p hsa-miR-1233-5p hsa-miR-1236-3p hsa-miR-1237-3p hsa-miR-1237-5p hsa-miR-1238-3p hsa-miR-124-3p hsa-miR-1244 hsa-miR-1245a hsa-miR-1245b-3p hsa-miR-1245b-5p hsa-miR-1246 hsa-miR-1247-3p hsa-miR-1248 hsa-miR-1249-3p hsa-miR-1249-5p hsa-miR-1250-3p hsa-miR-1251-3p hsa-miR-1252-3p hsa-miR-1253
hsa-miR-1255a hsa-miR-1255b-5p hsa-miR-1257 hsa-miR-125a-3p hsa-miR-125a-5p hsa-miR-125b-2-3p hsa-miR-125b-5p hsa-miR-126-3p hsa-miR-126-5p hsa-miR-1260a hsa-miR-1260b hsa-miR-1261 hsa-miR-1262 hsa-miR-1264 hsa-miR-1265 hsa-miR-1266-5p hsa-miR-1267 hsa-miR-1268a hsa-miR-1268b hsa-miR-127-5p hsa-miR-1270 hsa-miR-1272 hsa-miR-1273h-5p hsa-miR-1275 hsa-miR-1276
hsa-miR-1277-5p hsa-miR-1279 hsa-miR-128-3p hsa-miR-1281 hsa-miR-1283 hsa-miR-1284 hsa-miR-1285-3p hsa-miR-1288-5p hsa-miR-1289 hsa-miR-129-5p hsa-miR-1290 hsa-miR-1292-5p hsa-miR-1293 hsa-miR-1294 hsa-miR-1295b-3p hsa-miR-1295b-5p hsa-miR-1296-5p hsa-miR-1297 hsa-miR-1298-3p hsa-miR-1298-5p hsa-miR-1299 hsa-miR-1301-3p hsa-miR-1303 hsa-miR-1304-3p hsa-miR-1304-5p
hsa-miR-1305 hsa-miR-1307-3p hsa-miR-130a-3p hsa-miR-130b-3p hsa-miR-130b-5p hsa-miR-132-3p hsa-miR-1321 hsa-miR-1324 hsa-miR-133a-3p hsa-miR-133a-5p hsa-miR-133b hsa-miR-134-5p hsa-miR-1343-3p hsa-miR-1343-5p hsa-miR-135a-5p hsa-miR-136-3p hsa-miR-136-5p hsa-miR-137-3p hsa-miR-138-5p hsa-miR-139-3p hsa-miR-139-5p hsa-miR-140-3p hsa-miR-140-5p hsa-miR-141-5p hsa-miR-142-3p
hsa-miR-142-5p hsa-miR-143-3p hsa-miR-143-5p hsa-miR-144-3p hsa-miR-144-5p hsa-miR-145-3p hsa-miR-145-5p hsa-miR-1468-3p hsa-miR-146a-3p hsa-miR-146a-5p hsa-miR-146b-3p hsa-miR-146b-5p hsa-miR-1470 hsa-miR-1471 hsa-miR-147a hsa-miR-148a-3p hsa-miR-148a-5p hsa-miR-148b-3p hsa-miR-149-3p hsa-miR-149-5p hsa-miR-150-3p hsa-miR-150-5p hsa-miR-151a-3p hsa-miR-152-3p hsa-miR-152-5p
hsa-miR-153-3p hsa-miR-153-5p hsa-miR-1537-5p hsa-miR-1539 hsa-miR-155-3p hsa-miR-155-5p hsa-miR-1587 hsa-miR-15a-5p hsa-miR-15b-3p hsa-miR-15b-5p hsa-miR-16-1-3p hsa-miR-16-2-3p hsa-miR-16-5p hsa-miR-17-3p hsa-miR-17-5p hsa-miR-181a-2-3p hsa-miR-181a-5p hsa-miR-181b-2-3p hsa-miR-181b-3p hsa-miR-181b-5p hsa-miR-181c-3p hsa-miR-181c-5p hsa-miR-181d-5p hsa-miR-182-5p hsa-miR-1825
hsa-miR-1827 hsa-miR-183-5p hsa-miR-184 hsa-miR-185-3p hsa-miR-185-5p hsa-miR-186-3p hsa-miR-186-5p hsa-miR-187-3p hsa-miR-188-3p hsa-miR-188-5p hsa-miR-18a-3p hsa-miR-18a-5p hsa-miR-18b-5p hsa-miR-1909-3p hsa-miR-190a-3p hsa-miR-190a-5p hsa-miR-190b-5p hsa-miR-1910-3p hsa-miR-1911-5p hsa-miR-1912-3p hsa-miR-1913 hsa-miR-1914-3p hsa-miR-1914-5p hsa-miR-1915-5p hsa-miR-192-3p
hsa-miR-192-5p hsa-miR-193a-3p hsa-miR-193a-5p hsa-miR-193b-3p hsa-miR-195-3p hsa-miR-195-5p hsa-miR-196a-3p hsa-miR-196a-5p hsa-miR-196b-5p hsa-miR-197-3p hsa-miR-1972 hsa-miR-1976 hsa-miR-198 hsa-miR-199a-3p hsa-miR-199a-5p hsa-miR-199b-3p hsa-miR-199b-5p hsa-miR-19a-3p hsa-miR-19a-5p hsa-miR-19b-1-5p hsa-miR-19b-2-5p hsa-miR-19b-3p hsa-miR-200a-3p hsa-miR-200b-3p hsa-miR-200c-3p
hsa-miR-202-3p hsa-miR-203a-3p hsa-miR-203a-5p hsa-miR-204-3p hsa-miR-204-5p hsa-miR-205-3p hsa-miR-205-5p hsa-miR-206 hsa-miR-208a-3p hsa-miR-208a-5p hsa-miR-208b-3p hsa-miR-208b-5p hsa-miR-20a-5p hsa-miR-20b-3p hsa-miR-20b-5p hsa-miR-21-3p hsa-miR-21-5p hsa-miR-211-3p hsa-miR-211-5p hsa-miR-2110 hsa-miR-2113 hsa-miR-2114-3p hsa-miR-2115-5p hsa-miR-2116-3p hsa-miR-2116-5p
hsa-miR-2117 hsa-miR-212-3p hsa-miR-212-5p hsa-miR-214-3p hsa-miR-214-5p hsa-miR-215-3p hsa-miR-215-5p hsa-miR-216a-3p hsa-miR-216a-5p hsa-miR-216b-3p hsa-miR-216b-5p hsa-miR-217-5p hsa-miR-218-1-3p hsa-miR-218-5p hsa-miR-219a-1-3p hsa-miR-219a-2-3p hsa-miR-219a-5p hsa-miR-219b-5p hsa-miR-22-3p hsa-miR-22-5p hsa-miR-221-3p hsa-miR-221-5p hsa-miR-222-5p hsa-miR-223-5p hsa-miR-224-5p
hsa-miR-2276-3p hsa-miR-2276-5p hsa-miR-2277-3p hsa-miR-2278 hsa-miR-2355-3p hsa-miR-2355-5p hsa-miR-2392 hsa-miR-23a-3p hsa-miR-23b-3p hsa-miR-24-3p hsa-miR-2467-3p hsa-miR-2467-5p hsa-miR-25-3p hsa-miR-25-5p hsa-miR-2681-3p hsa-miR-26a-1-3p hsa-miR-26a-2-3p hsa-miR-26a-5p hsa-miR-26b-3p hsa-miR-26b-5p hsa-miR-27a-3p hsa-miR-27a-5p hsa-miR-27b-3p hsa-miR-27b-5p hsa-miR-2861
hsa-miR-296-3p hsa-miR-296-5p hsa-miR-297 hsa-miR-298 hsa-miR-299-3p hsa-miR-29a-3p hsa-miR-29a-5p hsa-miR-29b-2-5p hsa-miR-29b-3p hsa-miR-29c-3p hsa-miR-300 hsa-miR-301a-3p hsa-miR-301a-5p hsa-miR-301b-3p hsa-miR-301b-5p hsa-miR-302a-3p hsa-miR-302a-5p hsa-miR-302b-3p hsa-miR-302b-5p hsa-miR-302c-3p hsa-miR-302c-5p hsa-miR-302d-3p hsa-miR-302d-5p hsa-miR-302e hsa-miR-302f
hsa-miR-3064-5p hsa-miR-3065-3p hsa-miR-3065-5p hsa-miR-3074-5p hsa-miR-30a-3p hsa-miR-30a-5p hsa-miR-30b-3p hsa-miR-30b-5p hsa-miR-30c-1-3p hsa-miR-30c-2-3p hsa-miR-30c-5p hsa-miR-30d-3p hsa-miR-30d-5p hsa-miR-30e-3p hsa-miR-30e-5p hsa-miR-31-5p hsa-miR-3116 hsa-miR-3117-3p hsa-miR-3120-3p hsa-miR-3122 hsa-miR-3123 hsa-miR-3124-3p hsa-miR-3125 hsa-miR-3126-3p hsa-miR-3126-5p
hsa-miR-3127-3p hsa-miR-3127-5p hsa-miR-3128 hsa-miR-3129-3p hsa-miR-3129-5p hsa-miR-3130-3p hsa-miR-3130-5p hsa-miR-3133 hsa-miR-3135a hsa-miR-3135b hsa-miR-3136-5p hsa-miR-3137 hsa-miR-3140-3p hsa-miR-3142 hsa-miR-3143 hsa-miR-3147 hsa-miR-3148 hsa-miR-3149 hsa-miR-3150a-3p hsa-miR-3150b-3p hsa-miR-3151-5p hsa-miR-3153 hsa-miR-3154 hsa-miR-3156-3p hsa-miR-3156-5p
hsa-miR-3157-3p hsa-miR-3157-5p hsa-miR-3158-5p hsa-miR-3160-3p hsa-miR-3161 hsa-miR-3162-3p hsa-miR-3163 hsa-miR-3167 hsa-miR-3170 hsa-miR-3171 hsa-miR-3174 hsa-miR-3175 hsa-miR-3176 hsa-miR-3177-3p hsa-miR-3178 hsa-miR-3179 hsa-miR-3180-5p hsa-miR-3183 hsa-miR-3184-5p hsa-miR-3185 hsa-miR-3186-3p hsa-miR-3186-5p hsa-miR-3187-5p hsa-miR-3188 hsa-miR-3189-3p
hsa-miR-3189-5p hsa-miR-3190-3p hsa-miR-3190-5p hsa-miR-3191-5p hsa-miR-3192-5p hsa-miR-3193 hsa-miR-3194-3p hsa-miR-3194-5p hsa-miR-3198 hsa-miR-32-3p hsa-miR-32-5p hsa-miR-3200-5p hsa-miR-3201 hsa-miR-3202 hsa-miR-320a-3p hsa-miR-320b hsa-miR-320c hsa-miR-323a-3p hsa-miR-323b-3p hsa-miR-323b-5p hsa-miR-324-3p hsa-miR-324-5p hsa-miR-326 hsa-miR-328-3p hsa-miR-328-5p
hsa-miR-329-3p hsa-miR-329-5p hsa-miR-330-3p hsa-miR-330-5p hsa-miR-331-3p hsa-miR-335-3p hsa-miR-335-5p hsa-miR-338-3p hsa-miR-338-5p hsa-miR-339-5p hsa-miR-33a-3p hsa-miR-33a-5p hsa-miR-33b-3p hsa-miR-33b-5p hsa-miR-340-3p hsa-miR-340-5p hsa-miR-342-3p hsa-miR-342-5p hsa-miR-345-5p hsa-miR-346 hsa-miR-34a-3p hsa-miR-34a-5p hsa-miR-34b-3p hsa-miR-34b-5p hsa-miR-34c-5p
hsa-miR-3529-3p hsa-miR-3605-5p hsa-miR-3606-3p hsa-miR-3609 hsa-miR-361-5p hsa-miR-3611 hsa-miR-3612 hsa-miR-3613-3p hsa-miR-3614-5p hsa-miR-3616-3p hsa-miR-3616-5p hsa-miR-3617-5p hsa-miR-3619-5p hsa-miR-362-3p hsa-miR-3620-5p hsa-miR-3622a-3p hsa-miR-3622a-5p hsa-miR-3622b-3p hsa-miR-3622b-5p hsa-miR-363-3p hsa-miR-363-5p hsa-miR-3646 hsa-miR-3650 hsa-miR-3652 hsa-miR-3658
hsa-miR-3659 hsa-miR-365a-3p hsa-miR-365b-3p hsa-miR-3660 hsa-miR-3662 hsa-miR-3663-5p hsa-miR-3664-3p hsa-miR-3664-5p hsa-miR-3665 hsa-miR-3666 hsa-miR-3667-3p hsa-miR-367-3p hsa-miR-367-5p hsa-miR-3671 hsa-miR-3672 hsa-miR-3674 hsa-miR-3679-3p hsa-miR-3679-5p hsa-miR-3680-3p hsa-miR-3681-3p hsa-miR-3682-3p hsa-miR-3685 hsa-miR-3686 hsa-miR-3689a-3p hsa-miR-3689a-5p
hsa-miR-3689b-3p hsa-miR-3689b-5p hsa-miR-3689c hsa-miR-3689d hsa-miR-3689e hsa-miR-3689f hsa-miR-369-3p hsa-miR-3691-3p hsa-miR-3692-3p hsa-miR-370-3p hsa-miR-3714 hsa-miR-371a-3p hsa-miR-371a-5p hsa-miR-371b-3p hsa-miR-371b-5p hsa-miR-372-3p hsa-miR-372-5p hsa-miR-373-3p hsa-miR-373-5p hsa-miR-374a-3p hsa-miR-374a-5p hsa-miR-374b-3p hsa-miR-374b-5p hsa-miR-374c-5p hsa-miR-375-3p
hsa-miR-376a-3p hsa-miR-376b-3p hsa-miR-377-3p hsa-miR-377-5p hsa-miR-378a-3p hsa-miR-378a-5p hsa-miR-378g hsa-miR-381-3p hsa-miR-382-3p hsa-miR-382-5p hsa-miR-383-3p hsa-miR-383-5p hsa-miR-384 hsa-miR-3909 hsa-miR-3910 hsa-miR-3911 hsa-miR-3913-5p hsa-miR-3914 hsa-miR-3915 hsa-miR-3916 hsa-miR-3918 hsa-miR-3919 hsa-miR-3920 hsa-miR-3921 hsa-miR-3922-3p
hsa-miR-3922-5p hsa-miR-3924 hsa-miR-3925-5p hsa-miR-3926 hsa-miR-3927-3p hsa-miR-3928-3p hsa-miR-3929 hsa-miR-3934-5p hsa-miR-3935 hsa-miR-3937 hsa-miR-3938 hsa-miR-3940-3p hsa-miR-3941 hsa-miR-3942-3p hsa-miR-3943 hsa-miR-3944-5p hsa-miR-3945 hsa-miR-3960 hsa-miR-3973 hsa-miR-3974 hsa-miR-3975 hsa-miR-3977 hsa-miR-3978 hsa-miR-409-3p hsa-miR-410-3p
hsa-miR-411-5p hsa-miR-412-3p hsa-miR-421 hsa-miR-423-3p hsa-miR-423-5p hsa-miR-424-5p hsa-miR-425-3p hsa-miR-425-5p hsa-miR-4251 hsa-miR-4252 hsa-miR-4253 hsa-miR-4255 hsa-miR-4257 hsa-miR-4258 hsa-miR-4260 hsa-miR-4262 hsa-miR-4263 hsa-miR-4264 hsa-miR-4265 hsa-miR-4267 hsa-miR-4269 hsa-miR-4270 hsa-miR-4273 hsa-miR-4274 hsa-miR-4276
hsa-miR-4277 hsa-miR-4279 hsa-miR-4280 hsa-miR-4282 hsa-miR-4283 hsa-miR-4284 hsa-miR-4286 hsa-miR-4287 hsa-miR-4288 hsa-miR-429 hsa-miR-4290 hsa-miR-4291 hsa-miR-4292 hsa-miR-4293 hsa-miR-4294 hsa-miR-4295 hsa-miR-4296 hsa-miR-4300 hsa-miR-4301 hsa-miR-4303 hsa-miR-4304 hsa-miR-4306 hsa-miR-4307 hsa-miR-4309 hsa-miR-431-5p
hsa-miR-4310 hsa-miR-4311 hsa-miR-4312 hsa-miR-4313 hsa-miR-4314 hsa-miR-4315 hsa-miR-4316 hsa-miR-4318 hsa-miR-432-3p hsa-miR-432-5p hsa-miR-4322 hsa-miR-4324 hsa-miR-4325 hsa-miR-4326 hsa-miR-4328 hsa-miR-4329 hsa-miR-433-3p hsa-miR-4330 hsa-miR-4418 hsa-miR-4420 hsa-miR-4421 hsa-miR-4423-3p hsa-miR-4423-5p hsa-miR-4425 hsa-miR-4426
hsa-miR-4427 hsa-miR-4428 hsa-miR-4430 hsa-miR-4432 hsa-miR-4433a-3p hsa-miR-4435 hsa-miR-4436a hsa-miR-4436b-5p hsa-miR-4437 hsa-miR-4438 hsa-miR-4439 hsa-miR-4441 hsa-miR-4445-5p hsa-miR-4446-3p hsa-miR-4446-5p hsa-miR-4447 hsa-miR-4448 hsa-miR-4451 hsa-miR-4452 hsa-miR-4453 hsa-miR-4455 hsa-miR-4456 hsa-miR-4458 hsa-miR-4463 hsa-miR-4464
hsa-miR-4465 hsa-miR-4466 hsa-miR-4469 hsa-miR-4470 hsa-miR-4471 hsa-miR-4472 hsa-miR-4473 hsa-miR-4476 hsa-miR-4477a hsa-miR-4478 hsa-miR-448 hsa-miR-4480 hsa-miR-4481 hsa-miR-4482-5p hsa-miR-4483 hsa-miR-4485-5p hsa-miR-4486 hsa-miR-4487 hsa-miR-4488 hsa-miR-4489 hsa-miR-4492 hsa-miR-4493 hsa-miR-4494 hsa-miR-4495 hsa-miR-4497
hsa-miR-4498 hsa-miR-4499 hsa-miR-449a hsa-miR-449b-5p hsa-miR-449c-5p hsa-miR-4500 hsa-miR-4504 hsa-miR-4505 hsa-miR-4506 hsa-miR-4508 hsa-miR-4509 hsa-miR-450a-1-3p hsa-miR-450a-2-3p hsa-miR-450b-5p hsa-miR-4510 hsa-miR-4511 hsa-miR-4512 hsa-miR-4513 hsa-miR-4514 hsa-miR-4518 hsa-miR-4519 hsa-miR-451a hsa-miR-451b hsa-miR-452-3p hsa-miR-452-5p
hsa-miR-4520-2-3p hsa-miR-4520-3p hsa-miR-4522 hsa-miR-4524a-5p hsa-miR-4524b-3p hsa-miR-4524b-5p hsa-miR-4525 hsa-miR-4526 hsa-miR-4528 hsa-miR-4529-3p hsa-miR-4530 hsa-miR-4531 hsa-miR-4533 hsa-miR-4534 hsa-miR-4538 hsa-miR-4539 hsa-miR-454-3p hsa-miR-4540 hsa-miR-455-3p hsa-miR-4635 hsa-miR-4638-5p hsa-miR-4639-3p hsa-miR-4639-5p hsa-miR-4640-5p hsa-miR-4641
hsa-miR-4642 hsa-miR-4643 hsa-miR-4644 hsa-miR-4646-5p hsa-miR-4647 hsa-miR-4649-3p hsa-miR-4649-5p hsa-miR-4650-5p hsa-miR-4651 hsa-miR-4652-3p hsa-miR-4653-3p hsa-miR-4653-5p hsa-miR-4656 hsa-miR-4659a-3p hsa-miR-4659a-5p hsa-miR-4659b-3p hsa-miR-4659b-5p hsa-miR-466 hsa-miR-4660 hsa-miR-4662a-3p hsa-miR-4662a-5p hsa-miR-4662b hsa-miR-4664-5p hsa-miR-4665-5p hsa-miR-4666b
hsa-miR-4667-3p hsa-miR-4668-3p hsa-miR-4668-5p hsa-miR-4670-3p hsa-miR-4670-5p hsa-miR-4671-3p hsa-miR-4672 hsa-miR-4674 hsa-miR-4675 hsa-miR-4676-3p hsa-miR-4676-5p hsa-miR-4677-5p hsa-miR-4678 hsa-miR-4679 hsa-miR-4680-3p hsa-miR-4680-5p hsa-miR-4682 hsa-miR-4683 hsa-miR-4684-3p hsa-miR-4685-3p hsa-miR-4687-3p hsa-miR-4688 hsa-miR-4689 hsa-miR-4691-3p hsa-miR-4691-5p
hsa-miR-4692 hsa-miR-4693-3p hsa-miR-4695-3p hsa-miR-4695-5p hsa-miR-4696 hsa-miR-4697-5p hsa-miR-4698 hsa-miR-4699-3p hsa-miR-4699-5p hsa-miR-4701-3p hsa-miR-4701-5p hsa-miR-4703-3p hsa-miR-4704-5p hsa-miR-4705 hsa-miR-4706 hsa-miR-4707-5p hsa-miR-4708-5p hsa-miR-4709-3p hsa-miR-4710 hsa-miR-4711-3p hsa-miR-4711-5p hsa-miR-4713-5p hsa-miR-4714-3p hsa-miR-4714-5p hsa-miR-4716-3p
hsa-miR-4716-5p hsa-miR-4717-3p hsa-miR-4718 hsa-miR-4719 hsa-miR-4720-3p hsa-miR-4721 hsa-miR-4722-3p hsa-miR-4722-5p hsa-miR-4723-3p hsa-miR-4723-5p hsa-miR-4724-5p hsa-miR-4726-3p hsa-miR-4726-5p hsa-miR-4727-5p hsa-miR-4728-3p hsa-miR-4728-5p hsa-miR-4729 hsa-miR-4731-5p hsa-miR-4732-5p hsa-miR-4733-3p hsa-miR-4733-5p hsa-miR-4734 hsa-miR-4735-3p hsa-miR-4735-5p hsa-miR-4736
hsa-miR-4738-5p hsa-miR-4739 hsa-miR-4741 hsa-miR-4742-3p hsa-miR-4743-3p hsa-miR-4743-5p hsa-miR-4744 hsa-miR-4745-5p hsa-miR-4746-5p hsa-miR-4747-3p hsa-miR-4747-5p hsa-miR-4748 hsa-miR-4749-3p hsa-miR-4749-5p hsa-miR-4753-3p hsa-miR-4753-5p hsa-miR-4755-3p hsa-miR-4755-5p hsa-miR-4756-3p hsa-miR-4756-5p hsa-miR-4757-5p hsa-miR-4758-3p hsa-miR-4760-3p hsa-miR-4761-5p hsa-miR-4762-5p
hsa-miR-4763-3p hsa-miR-4764-5p hsa-miR-4766-5p hsa-miR-4768-3p hsa-miR-4768-5p hsa-miR-4769-3p hsa-miR-4770 hsa-miR-4772-3p hsa-miR-4773 hsa-miR-4775 hsa-miR-4776-3p hsa-miR-4777-5p hsa-miR-4778-3p hsa-miR-4778-5p hsa-miR-4779 hsa-miR-4780 hsa-miR-4781-5p hsa-miR-4782-3p hsa-miR-4782-5p hsa-miR-4783-3p hsa-miR-4783-5p hsa-miR-4784 hsa-miR-4786-3p hsa-miR-4786-5p hsa-miR-4787-3p
hsa-miR-4789-3p hsa-miR-4789-5p hsa-miR-4790-3p hsa-miR-4790-5p hsa-miR-4791 hsa-miR-4793-3p hsa-miR-4793-5p hsa-miR-4794 hsa-miR-4795-3p hsa-miR-4795-5p hsa-miR-4796-3p hsa-miR-4797-5p hsa-miR-4799-5p hsa-miR-4802-3p hsa-miR-4803 hsa-miR-4804-3p hsa-miR-483-3p hsa-miR-483-5p hsa-miR-484 hsa-miR-485-3p hsa-miR-485-5p hsa-miR-486-3p hsa-miR-488-3p hsa-miR-488-5p hsa-miR-489-3p
hsa-miR-490-3p hsa-miR-490-5p hsa-miR-491-3p hsa-miR-491-5p hsa-miR-493-3p hsa-miR-493-5p hsa-miR-494-3p hsa-miR-494-5p hsa-miR-495-3p hsa-miR-495-5p hsa-miR-497-5p hsa-miR-498-5p hsa-miR-4999-5p hsa-miR-499a-3p hsa-miR-499b-3p hsa-miR-499b-5p hsa-miR-5000-3p hsa-miR-5000-5p hsa-miR-5001-3p hsa-miR-5001-5p hsa-miR-5003-3p hsa-miR-5004-5p hsa-miR-5006-3p hsa-miR-5007-3p hsa-miR-5007-5p
hsa-miR-5008-5p hsa-miR-500a-3p hsa-miR-500a-5p hsa-miR-500b-3p hsa-miR-501-3p hsa-miR-501-5p hsa-miR-5010-3p hsa-miR-5010-5p hsa-miR-5011-3p hsa-miR-5011-5p hsa-miR-502-3p hsa-miR-502-5p hsa-miR-503-5p hsa-miR-504-3p hsa-miR-504-5p hsa-miR-5047 hsa-miR-505-3p hsa-miR-505-5p hsa-miR-506-3p hsa-miR-506-5p hsa-miR-507 hsa-miR-508-3p hsa-miR-508-5p hsa-miR-5087 hsa-miR-5088-3p
hsa-miR-5089-5p hsa-miR-509-3-5p hsa-miR-509-3p hsa-miR-509-5p hsa-miR-5093 hsa-miR-5094 hsa-miR-510-3p hsa-miR-510-5p hsa-miR-511-3p hsa-miR-511-5p hsa-miR-512-3p hsa-miR-512-5p hsa-miR-513a-3p hsa-miR-513a-5p hsa-miR-513b-3p hsa-miR-513b-5p hsa-miR-513c-3p hsa-miR-514a-3p hsa-miR-514b-3p hsa-miR-515-3p hsa-miR-515-5p hsa-miR-516a-3p hsa-miR-516b-3p hsa-miR-516b-5p hsa-miR-517a-3p
hsa-miR-517c-3p hsa-miR-5186 hsa-miR-5187-3p hsa-miR-5187-5p hsa-miR-5189-3p hsa-miR-5189-5p hsa-miR-518c-5p hsa-miR-518d-5p hsa-miR-518e-5p hsa-miR-518f-5p hsa-miR-5190 hsa-miR-5192 hsa-miR-5193 hsa-miR-5194 hsa-miR-5196-3p hsa-miR-5196-5p hsa-miR-5197-3p hsa-miR-5197-5p hsa-miR-519a-3p hsa-miR-519a-5p hsa-miR-519b-3p hsa-miR-519b-5p hsa-miR-519c-3p hsa-miR-519c-5p hsa-miR-519d-3p
hsa-miR-519d-5p hsa-miR-519e-3p hsa-miR-519e-5p hsa-miR-520a-3p hsa-miR-520a-5p hsa-miR-520b-3p hsa-miR-520c-3p hsa-miR-520c-5p hsa-miR-520d-3p hsa-miR-520e-3p hsa-miR-520f-3p hsa-miR-520g-3p hsa-miR-520g-5p hsa-miR-520h hsa-miR-521 hsa-miR-522-5p hsa-miR-523-5p hsa-miR-525-5p hsa-miR-526a-5p hsa-miR-526b-3p hsa-miR-526b-5p hsa-miR-532-3p hsa-miR-539-5p hsa-miR-541-3p hsa-miR-542-3p
hsa-miR-542-5p hsa-miR-543 hsa-miR-544a hsa-miR-544b hsa-miR-545-3p hsa-miR-545-5p hsa-miR-548a-3p hsa-miR-548a-5p hsa-miR-548aa hsa-miR-548ab hsa-miR-548ac hsa-miR-548ad-5p hsa-miR-548ae-3p hsa-miR-548ae-5p hsa-miR-548ag hsa-miR-548ah-3p hsa-miR-548ah-5p hsa-miR-548ai hsa-miR-548aj-3p hsa-miR-548aj-5p hsa-miR-548ak hsa-miR-548am-3p hsa-miR-548am-5p hsa-miR-548an hsa-miR-548ap-3p
hsa-miR-548ap-5p hsa-miR-548aq-3p hsa-miR-548aq-5p hsa-miR-548ar-3p hsa-miR-548ar-5p hsa-miR-548as-3p hsa-miR-548as-5p hsa-miR-548at-3p hsa-miR-548au-3p hsa-miR-548au-5p hsa-miR-548aw hsa-miR-548ay-3p hsa-miR-548ay-5p hsa-miR-548az-3p hsa-miR-548az-5p hsa-miR-548b-3p hsa-miR-548b-5p hsa-miR-548ba hsa-miR-548bb-3p hsa-miR-548bb-5p hsa-miR-548c-3p hsa-miR-548c-5p hsa-miR-548d-3p hsa-miR-548d-5p hsa-miR-548e-3p
hsa-miR-548e-5p hsa-miR-548f-3p hsa-miR-548f-5p hsa-miR-548g-5p hsa-miR-548h-3p hsa-miR-548h-5p hsa-miR-548i hsa-miR-548j-3p hsa-miR-548j-5p hsa-miR-548m hsa-miR-548n hsa-miR-548o-5p hsa-miR-548p hsa-miR-548s hsa-miR-548t-3p hsa-miR-548t-5p hsa-miR-548u hsa-miR-548w hsa-miR-548x-3p hsa-miR-548x-5p hsa-miR-548y hsa-miR-548z hsa-miR-549a-3p hsa-miR-550b-2-5p hsa-miR-552-3p
hsa-miR-552-5p hsa-miR-556-5p hsa-miR-557 hsa-miR-5571-5p hsa-miR-5572 hsa-miR-5579-3p hsa-miR-558 hsa-miR-5580-3p hsa-miR-5581-3p hsa-miR-5582-3p hsa-miR-5582-5p hsa-miR-5583-5p hsa-miR-5586-3p hsa-miR-5586-5p hsa-miR-5587-3p hsa-miR-5587-5p hsa-miR-5589-3p hsa-miR-5589-5p hsa-miR-559 hsa-miR-5590-3p hsa-miR-5590-5p hsa-miR-5591-3p hsa-miR-5591-5p hsa-miR-561-5p hsa-miR-562
hsa-miR-564 hsa-miR-567 hsa-miR-568 hsa-miR-5681a hsa-miR-5682 hsa-miR-5683 hsa-miR-5688 hsa-miR-5691 hsa-miR-5692a hsa-miR-5692b hsa-miR-5692c hsa-miR-5693 hsa-miR-5694 hsa-miR-5695 hsa-miR-5696 hsa-miR-5697 hsa-miR-5698 hsa-miR-5699-3p hsa-miR-5699-5p hsa-miR-570-3p hsa-miR-570-5p hsa-miR-5700 hsa-miR-5701 hsa-miR-5706 hsa-miR-571
hsa-miR-573 hsa-miR-5739 hsa-miR-574-3p hsa-miR-574-5p hsa-miR-575 hsa-miR-576-3p hsa-miR-576-5p hsa-miR-577 hsa-miR-578 hsa-miR-5787 hsa-miR-579-3p hsa-miR-580-3p hsa-miR-581 hsa-miR-582-3p hsa-miR-582-5p hsa-miR-583 hsa-miR-584-3p hsa-miR-585-3p hsa-miR-585-5p hsa-miR-586 hsa-miR-587 hsa-miR-589-3p hsa-miR-589-5p hsa-miR-590-3p hsa-miR-592
hsa-miR-593-3p hsa-miR-593-5p hsa-miR-595 hsa-miR-597-5p hsa-miR-598-3p hsa-miR-598-5p hsa-miR-599 hsa-miR-600 hsa-miR-601 hsa-miR-603 hsa-miR-605-3p hsa-miR-605-5p hsa-miR-6069 hsa-miR-607 hsa-miR-6072 hsa-miR-6073 hsa-miR-6074 hsa-miR-6077 hsa-miR-6079 hsa-miR-608 hsa-miR-6081 hsa-miR-6083 hsa-miR-6086 hsa-miR-6088 hsa-miR-610
hsa-miR-612 hsa-miR-6124 hsa-miR-6126 hsa-miR-6127 hsa-miR-6128 hsa-miR-6129 hsa-miR-613 hsa-miR-6130 hsa-miR-6131 hsa-miR-6132 hsa-miR-6133 hsa-miR-6134 hsa-miR-615-3p hsa-miR-615-5p hsa-miR-616-5p hsa-miR-6165 hsa-miR-617 hsa-miR-619-3p hsa-miR-619-5p hsa-miR-620 hsa-miR-622 hsa-miR-623 hsa-miR-625-5p hsa-miR-627-3p hsa-miR-628-5p
hsa-miR-629-3p hsa-miR-630 hsa-miR-632 hsa-miR-634 hsa-miR-636 hsa-miR-637 hsa-miR-640 hsa-miR-641 hsa-miR-642a-3p hsa-miR-642a-5p hsa-miR-642b-3p hsa-miR-642b-5p hsa-miR-644a hsa-miR-646 hsa-miR-647 hsa-miR-648 hsa-miR-6499-3p hsa-miR-650 hsa-miR-6500-3p hsa-miR-6501-3p hsa-miR-6501-5p hsa-miR-6504-3p hsa-miR-6504-5p hsa-miR-6505-3p hsa-miR-6505-5p
hsa-miR-6506-5p hsa-miR-6507-3p hsa-miR-6507-5p hsa-miR-6508-3p hsa-miR-6509-3p hsa-miR-651-3p hsa-miR-651-5p hsa-miR-6510-5p hsa-miR-6511a-5p hsa-miR-6512-3p hsa-miR-6513-3p hsa-miR-6513-5p hsa-miR-6514-3p hsa-miR-6514-5p hsa-miR-6515-5p hsa-miR-6516-3p hsa-miR-6516-5p hsa-miR-653-5p hsa-miR-654-3p hsa-miR-654-5p hsa-miR-655-3p hsa-miR-655-5p hsa-miR-656-3p hsa-miR-657 hsa-miR-658
hsa-miR-659-3p hsa-miR-660-3p hsa-miR-661 hsa-miR-663a hsa-miR-664a-3p hsa-miR-664a-5p hsa-miR-664b-3p hsa-miR-665 hsa-miR-668-5p hsa-miR-670-3p hsa-miR-670-5p hsa-miR-671-5p hsa-miR-6715b-5p hsa-miR-6716-5p hsa-miR-6717-5p hsa-miR-6719-3p hsa-miR-6720-5p hsa-miR-6721-5p hsa-miR-6722-3p hsa-miR-6722-5p hsa-miR-6726-3p hsa-miR-6726-5p hsa-miR-6727-3p hsa-miR-6728-3p hsa-miR-6728-5p
hsa-miR-6729-3p hsa-miR-6729-5p hsa-miR-6730-3p hsa-miR-6730-5p hsa-miR-6731-3p hsa-miR-6731-5p hsa-miR-6732-3p hsa-miR-6732-5p hsa-miR-6733-5p hsa-miR-6734-3p hsa-miR-6734-5p hsa-miR-6735-3p hsa-miR-6736-3p hsa-miR-6736-5p hsa-miR-6737-5p hsa-miR-6738-5p hsa-miR-6739-3p hsa-miR-6739-5p hsa-miR-6741-3p hsa-miR-6742-3p hsa-miR-6742-5p hsa-miR-6743-5p hsa-miR-6744-3p hsa-miR-6745 hsa-miR-6746-5p
hsa-miR-6747-3p hsa-miR-6747-5p hsa-miR-6748-3p hsa-miR-6748-5p hsa-miR-6749-3p hsa-miR-675-3p hsa-miR-675-5p hsa-miR-6751-5p hsa-miR-6752-3p hsa-miR-6752-5p hsa-miR-6754-5p hsa-miR-6755-5p hsa-miR-6756-3p hsa-miR-6756-5p hsa-miR-6758-3p hsa-miR-6758-5p hsa-miR-6759-5p hsa-miR-676-3p hsa-miR-676-5p hsa-miR-6760-3p hsa-miR-6760-5p hsa-miR-6761-5p hsa-miR-6763-3p hsa-miR-6763-5p hsa-miR-6764-3p
hsa-miR-6765-5p hsa-miR-6766-3p hsa-miR-6766-5p hsa-miR-6767-3p hsa-miR-6768-5p hsa-miR-6769a-3p hsa-miR-6769a-5p hsa-miR-6769b-3p hsa-miR-6769b-5p hsa-miR-6770-5p hsa-miR-6771-5p hsa-miR-6773-3p hsa-miR-6776-5p hsa-miR-6777-3p hsa-miR-6777-5p hsa-miR-6778-3p hsa-miR-6778-5p hsa-miR-6779-5p hsa-miR-6780a-3p hsa-miR-6780a-5p hsa-miR-6780b-3p hsa-miR-6783-3p hsa-miR-6783-5p hsa-miR-6785-5p hsa-miR-6786-3p
hsa-miR-6787-3p hsa-miR-6788-3p hsa-miR-6788-5p hsa-miR-6790-3p hsa-miR-6791-3p hsa-miR-6791-5p hsa-miR-6792-3p hsa-miR-6792-5p hsa-miR-6793-3p hsa-miR-6793-5p hsa-miR-6794-3p hsa-miR-6794-5p hsa-miR-6795-5p hsa-miR-6796-3p hsa-miR-6796-5p hsa-miR-6797-5p hsa-miR-6798-5p hsa-miR-6799-5p hsa-miR-6800-3p hsa-miR-6801-3p hsa-miR-6802-5p hsa-miR-6803-5p hsa-miR-6804-5p hsa-miR-6805-3p hsa-miR-6806-5p
hsa-miR-6807-3p hsa-miR-6807-5p hsa-miR-6808-5p hsa-miR-6809-3p hsa-miR-6810-3p hsa-miR-6810-5p hsa-miR-6811-3p hsa-miR-6812-5p hsa-miR-6813-3p hsa-miR-6814-5p hsa-miR-6815-3p hsa-miR-6815-5p hsa-miR-6817-3p hsa-miR-6817-5p hsa-miR-6818-3p hsa-miR-6818-5p hsa-miR-6819-3p hsa-miR-6819-5p hsa-miR-6821-3p hsa-miR-6821-5p hsa-miR-6822-3p hsa-miR-6823-3p hsa-miR-6823-5p hsa-miR-6824-3p hsa-miR-6825-5p
hsa-miR-6826-3p hsa-miR-6826-5p hsa-miR-6827-3p hsa-miR-6827-5p hsa-miR-6828-3p hsa-miR-6828-5p hsa-miR-6829-3p hsa-miR-6829-5p hsa-miR-6830-3p hsa-miR-6830-5p hsa-miR-6831-5p hsa-miR-6832-3p hsa-miR-6832-5p hsa-miR-6833-3p hsa-miR-6833-5p hsa-miR-6834-5p hsa-miR-6835-5p hsa-miR-6836-3p hsa-miR-6836-5p hsa-miR-6838-3p hsa-miR-6838-5p hsa-miR-6840-3p hsa-miR-6840-5p hsa-miR-6841-3p hsa-miR-6842-3p
hsa-miR-6842-5p hsa-miR-6843-3p hsa-miR-6844 hsa-miR-6845-3p hsa-miR-6846-5p hsa-miR-6847-3p hsa-miR-6847-5p hsa-miR-6848-3p hsa-miR-6848-5p hsa-miR-6849-3p hsa-miR-6850-3p hsa-miR-6851-3p hsa-miR-6851-5p hsa-miR-6852-3p hsa-miR-6852-5p hsa-miR-6853-3p hsa-miR-6855-3p hsa-miR-6855-5p hsa-miR-6856-5p hsa-miR-6857-3p hsa-miR-6857-5p hsa-miR-6858-3p hsa-miR-6858-5p hsa-miR-6859-5p hsa-miR-6860
hsa-miR-6861-5p hsa-miR-6862-5p hsa-miR-6864-3p hsa-miR-6865-5p hsa-miR-6866-3p hsa-miR-6867-3p hsa-miR-6867-5p hsa-miR-6868-3p hsa-miR-6868-5p hsa-miR-6870-3p hsa-miR-6870-5p hsa-miR-6871-3p hsa-miR-6871-5p hsa-miR-6872-3p hsa-miR-6873-3p hsa-miR-6873-5p hsa-miR-6875-3p hsa-miR-6875-5p hsa-miR-6876-5p hsa-miR-6877-3p hsa-miR-6878-3p hsa-miR-6878-5p hsa-miR-6879-3p hsa-miR-6880-3p hsa-miR-6880-5p
hsa-miR-6881-3p hsa-miR-6882-3p hsa-miR-6882-5p hsa-miR-6883-3p hsa-miR-6883-5p hsa-miR-6884-3p hsa-miR-6884-5p hsa-miR-6885-3p hsa-miR-6885-5p hsa-miR-6886-3p hsa-miR-6887-3p hsa-miR-6887-5p hsa-miR-6888-5p hsa-miR-6890-3p hsa-miR-6890-5p hsa-miR-6891-3p hsa-miR-6892-3p hsa-miR-6893-3p hsa-miR-6893-5p hsa-miR-6894-5p hsa-miR-6895-3p hsa-miR-6895-5p hsa-miR-7-1-3p hsa-miR-7-2-3p hsa-miR-7-5p
hsa-miR-708-3p hsa-miR-7106-3p hsa-miR-7106-5p hsa-miR-7109-3p hsa-miR-7109-5p hsa-miR-7110-3p hsa-miR-7110-5p hsa-miR-7111-3p hsa-miR-7111-5p hsa-miR-7112-3p hsa-miR-7113-3p hsa-miR-7114-5p hsa-miR-7151-3p hsa-miR-7152-5p hsa-miR-7153-5p hsa-miR-7154-3p hsa-miR-7155-5p hsa-miR-7156-3p hsa-miR-7156-5p hsa-miR-7157-5p hsa-miR-7158-3p hsa-miR-7160-5p hsa-miR-7161-5p hsa-miR-7162-3p hsa-miR-7162-5p
hsa-miR-718 hsa-miR-744-3p hsa-miR-744-5p hsa-miR-7515 hsa-miR-759 hsa-miR-760 hsa-miR-761 hsa-miR-762 hsa-miR-764 hsa-miR-765 hsa-miR-766-3p hsa-miR-766-5p hsa-miR-767-3p hsa-miR-767-5p hsa-miR-769-3p hsa-miR-7703 hsa-miR-7704 hsa-miR-7705 hsa-miR-7845-5p hsa-miR-7847-3p hsa-miR-7850-5p hsa-miR-7851-3p hsa-miR-7853-5p hsa-miR-7854-3p hsa-miR-7855-5p
hsa-miR-7856-5p hsa-miR-7974 hsa-miR-7977 hsa-miR-802 hsa-miR-8053 hsa-miR-8055 hsa-miR-8057 hsa-miR-8059 hsa-miR-8063 hsa-miR-8064 hsa-miR-8065 hsa-miR-8066 hsa-miR-8068 hsa-miR-8069 hsa-miR-8070 hsa-miR-8072 hsa-miR-8073 hsa-miR-8075 hsa-miR-8076 hsa-miR-8077 hsa-miR-8079 hsa-miR-8080 hsa-miR-8082 hsa-miR-8084 hsa-miR-8085
hsa-miR-8087 hsa-miR-8485 hsa-miR-873-3p hsa-miR-873-5p hsa-miR-874-3p hsa-miR-874-5p hsa-miR-875-3p hsa-miR-875-5p hsa-miR-876-5p hsa-miR-877-3p hsa-miR-877-5p hsa-miR-887-5p hsa-miR-888-3p hsa-miR-889-5p hsa-miR-890 hsa-miR-891a-3p hsa-miR-891b hsa-miR-892b hsa-miR-892c-3p hsa-miR-892c-5p hsa-miR-9-3p hsa-miR-9-5p hsa-miR-920 hsa-miR-921 hsa-miR-922
hsa-miR-92a-2-5p hsa-miR-92a-3p hsa-miR-92b-3p hsa-miR-93-5p hsa-miR-935 hsa-miR-936 hsa-miR-938 hsa-miR-939-3p hsa-miR-939-5p hsa-miR-940 hsa-miR-941 hsa-miR-942-3p hsa-miR-942-5p hsa-miR-943 hsa-miR-944 hsa-miR-95-5p hsa-miR-9500 hsa-miR-96-5p hsa-miR-98-3p hsa-miR-98-5p hsa-miR-99a-5p

microRNA set: Calcium signaling pathway
